Organism: Sus scrofa
Source: Gene Ontology annotations
Aspect: biological process
Evidence codes: IEA electronic annotation

Genes annotated directly (1):
- GGACT (gamma-glutamylamine cyclotransferase): involved in, IEA

Further genes annotated to more specific terms (23):
ABHD12, ABHD12B, ABHD16A, ABHD16B, ALDH1L1, ALDH1L2, BHMT, CHAC1, CHAC2, CNDP2, DIO1, DIO2, DIO3, DPEP1, GGT1, GGT5, GGT7, HOGA1, MTHFS, OPLAH, PCYOX1, PCYOX1L, PRODH2

GO term: modified amino acid catabolic process
The chemical reactions and pathways resulting in the breakdown of compounds derived from amino acids, organic acids containing one or more amino substituents.
Identifier: GO:0042219
Synonyms: amino acid derivative catabolic process; cellular amino acid derivative breakdown; cellular amino acid derivative catabolic process; cellular amino acid derivative catabolism; cellular amino acid derivative degradation; cellular modified amino acid breakdown
Parent terms: is a modified amino acid metabolic process; is a catabolic process
Child terms with annotated genes: amino-acid betaine catabolic process (1); phosphatidylserine catabolic process (4); glutathione catabolic process (8); folic acid-containing compound catabolic process (3); trans-4-hydroxy-L-proline catabolic process (2); prenylcysteine catabolic process (2); thyroid hormone catabolic process (3)
